Cell type: B cell, Breast, Breast Cancer
Species: Mus musculus
Database: CellMarker 2.0
Cell Ontology: CL:0000236
Papers: Low-Dose Anti-Angiogenic Therapy Sensitizes Breast Cancer to PD-1 Blockade. Clinical cancer research : an official journal of the American Association for 2019 (PMID 31848190) | Single-cell transcriptomics reveals the effect of PD-L1/TGF-β blockade on the tumor microenvironment. BMC biology 2021 (PMID 34030676) | PI3Kα inhibitor CYH33 triggers antitumor immunity in murine breast cancer by activating CD8 + T cells and promoting fatty acid metabolism. Journal for immunotherapy of cancer 2021 (PMID 34373258) | Antigen presentation and interferon signatures in B cells driven by localized ablative cancer immunotherapy correlate with extended survival. Theranostics 2022 (PMID 34976205)
Tissue: Breast
Condition: Breast Cancer

Marker genes (6):
- Ms4a1 (membrane-spanning 4-domains, subfamily A, member 1): experiment (PMID 34976205)
- Cd19 (CD19 antigen): experiment (PMID 34976205)
- Cd79a (CD79A antigen (immunoglobulin-associated alpha)): experiment (PMID 34030676, 34373258)
- Ighd (immunoglobulin heavy constant delta): experiment (PMID 34976205)
- Ighm (immunoglobulin heavy constant mu): experiment (PMID 34976205)
- Spn (sialophorin): experiment (PMID 31848190)
